microRNA set: thioredoxin peroxidase activity (GO:0008379)
Species: Homo sapiens
Database: miEAA, GO Annotations indirect mature

microRNAs (58):
- hsa-miR-1205
- hsa-miR-8063
- hsa-miR-4292
- hsa-miR-3161
- hsa-miR-219b-3p
- hsa-miR-374b-5p
- hsa-miR-193b-3p
- hsa-miR-374a-5p
- hsa-miR-615-3p
- hsa-miR-6791-5p
- hsa-miR-4733-3p
- hsa-miR-7-5p
- hsa-miR-3688-3p
- hsa-miR-1265
- hsa-miR-599
- hsa-miR-769-5p
- hsa-miR-6839-5p
- hsa-miR-1229-3p
- hsa-miR-570-3p
- hsa-miR-876-5p
- hsa-miR-222-3p
- hsa-miR-1225-3p
- hsa-miR-302f
- hsa-miR-23b-3p
- hsa-miR-1290
- hsa-miR-378j
- hsa-miR-607
- hsa-miR-484
- hsa-miR-100-5p
- hsa-miR-375-3p
- hsa-miR-181a-5p
- hsa-miR-3167
- hsa-miR-4764-5p
- hsa-miR-4698
- hsa-miR-4308
- hsa-miR-501-5p
- hsa-miR-4722-5p
- hsa-miR-873-5p
- hsa-miR-153-3p
- hsa-miR-744-5p
- hsa-miR-125b-5p
- hsa-miR-3619-5p
- hsa-miR-3163
- hsa-miR-1286
- hsa-miR-15b-5p
- hsa-miR-339-5p
- hsa-miR-15a-5p
- hsa-miR-548at-5p
- hsa-miR-500b-5p
- hsa-miR-205-5p
- hsa-miR-18a-3p
- hsa-miR-1-3p
- hsa-miR-26a-5p
- hsa-miR-383-5p
- hsa-miR-362-5p
- hsa-miR-510-5p
- hsa-miR-320a-3p
- hsa-miR-10a-5p
